GRAMD1B (Homo sapiens): relations recorded in curated interaction databases

GRAMD1B interacts with ADD2 (BioGRID) [PMID 33961781]; ADGRG5 (IntAct/BioGRID) [PMID 28514442, 33961781]; ANKRD50 (BioGRID) [PMID 33961781]; CALM1 (BioGRID) [PMID 33961781]; CALM2 (BioGRID) [PMID 33961781]; CALM3 (BioGRID) [PMID 33961781]; CD47 (BioGRID) [PMID 33961781]; CELF1 (IntAct) [PMID 31413325]; CEP55 (IntAct/BioGRID) [PMID 28514442, 33961781]; CHRNA4 (BioGRID) [PMID 33961781]; CLRN2 (BioGRID) [PMID 33961781]; COPZ1 (BioGRID) [PMID 35271311]; CSNK2A1 (IntAct/BioGRID) [PMID 32707033, 35271311, 36736316]; CSNK2A2 (BioGRID) [PMID 35271311, 36736316]; CSNK2A3 (BioGRID) [PMID 36736316]; CTXN1 (BioGRID) [PMID 33961781]; DERL1 (BioGRID) [PMID 34079125]; DNAJC1 (BioGRID) [PMID 33957083]; DNAJC25 (BioGRID) [PMID 33957083]; ELOVL5 (BioGRID) [PMID 34079125]; EMD (BioGRID) [PMID 34079125]; EXT1 (BioGRID) [PMID 33961781]; FNDC3A (IntAct/BioGRID) [PMID 28514442, 33961781]; FRMD5 (BioGRID) [PMID 33961781]; GRAMD1A (IntAct/BioGRID) [PMID 28514442, 33961781].
GRAMD1B interacts with GRAMD1C (IntAct/BioGRID) [PMID 28514442, 33961781]; GRAMD2A (BioGRID) [PMID 33961781]; GRAMD2B (IntAct/BioGRID) [PMID 26186194, 28514442, 33961781]; GTPBP2 (IntAct/BioGRID) [PMID 28514442, 33961781]; HARS2 (BioGRID) [PMID 33961781]; HOMER1 (BioGRID) [PMID 33961781]; HSD17B11 (BioGRID) [PMID 34079125]; HTR3A (IntAct/BioGRID) [PMID 28514442, 33961781]; ITPRIPL1 (BioGRID) [PMID 33961781]; KIF14 (BioGRID) [PMID 31586073]; LSMEM2 (BioGRID) [PMID 33961781]; NDE1 (BioGRID) [PMID 33961781]; NUP155 (BioGRID) [PMID 34079125]; OTULINL (BioGRID) [PMID 31056421]; PCDHGB4 (IntAct/BioGRID) [PMID 28514442, 33961781]; PDCD2L (IntAct/BioGRID) [PMID 28514442, 33961781]; PRC1 (BioGRID) [PMID 31586073]; RBM14 (BioGRID) [PMID 33961781]; RHBDD1 (BioGRID) [PMID 31177093]; RHOA (BioGRID) [PMID 31871319]; SEC61B (BioGRID) [PMID 32788342]; SEC62 (BioGRID) [PMID 34079125]; SSR1 (BioGRID) [PMID 34079125]; ST7 (BioGRID) [PMID 29395067]; STYK1 (IntAct/BioGRID) [PMID 35384245].
GRAMD1B interacts with SYNE3 (BioGRID) [PMID 34079125]; TGOLN2 (BioGRID) [PMID 35696571]; TMEM131 (IntAct/BioGRID) [PMID 28514442, 33961781]; TMPO (BioGRID) [PMID 34079125]; TMT1A (BioGRID) [PMID 34079125]; TMX1 (IntAct/BioGRID) [PMID 28514442, 33961781]; TNFSF13B (IntAct/BioGRID) [PMID 30833792]; TRAPPC10 (IntAct/BioGRID) [PMID 28514442, 33961781]; TRAPPC14 (IntAct/BioGRID) [PMID 28514442, 33961781]; TRAPPC2L (BioGRID) [PMID 33961781]; TRAPPC4 (IntAct/BioGRID) [PMID 28514442, 33961781]; TRAPPC9 (IntAct/BioGRID) [PMID 28514442, 33961781]; TRIM25 (BioGRID) [PMID 29117863]; TTC13 (BioGRID) [PMID 33961781]; TTC17 (IntAct/BioGRID) [PMID 28514442, 33961781]; TTYH1 (BioGRID) [PMID 33961781]; VIRMA (BioGRID) [PMID 29507755]; ZBTB1 (IntAct/BioGRID) [PMID 28514442, 33961781].